Organism: Homo sapiens
Source: miEAA, NPInter mature

microRNAs (4):
hsa-miR-216a-3p, hsa-miR-874-3p, hsa-miR-330-3p, hsa-miR-339-5p

microRNA set: NONHSAG016017
